CST complex
Arabidopsis thaliana, Gene Ontology annotations

A complex formed by the association of Cdc13 (CTC1 in mammals) with Stn1 in yeast (OBFC1 in mammals) and Ten1 protein (also TEN1 in mammals) with single-stranded telomeric DNA. The CST complex plays a role in telomere protection.

Identifier: GO:1990879
Parent terms: is a nuclear telomere cap complex
Aspect: cellular component
Evidence codes: IBA biological aspect of ancestor; IEA electronic annotation

Genes annotated directly (2):
- CTC1 (conserved telomere maintenance component 1): part of, IBA
- MDO1 (telomere-capping, CST complex subunit): part of, IEA; IBA
